Factor: efl-1 (E2F/DP family winged-helix DNA-binding domain-containing protein)
Species: Caenorhabditis elegans
Database: ChIP-Atlas target genes
Method: ChIP-seq peaks within 1 kb of the transcription start site, averaged over public experiments; at most 1,000 genes are listed

Genes ranked by mean peak score (1000):
eelo-2, rbd-1, T23F6.3, ego-2, Y53H1C.3, vps-22, C27F2.9, Y39B6A.43, pash-1, tra-3, dld-1, nspg-9, tomm-20, smu-1, ttc-7, ddp-1, npp-19, rbg-2, T22C1.12, hyls-1, hpo-9, F59A6.11, tasp-1, rnf-113, K01G5.10,
rab-18, par-2, kbp-4, rpl-35, pafo-1, C55A6.7, C55A6.11, cmtr-2, mes-2, T10E9.8, T10E9.2, npp-22, set-21, rpl-7A, sec-61.G, F32D8.7, F32D8.13, ttc-37, T26E3.4, let-858, Y55F3BR.1, tbck-1, fbxb-88, ska-3, rps-12,
ZK795.3, ZK795.2, M70.5, fipr-17, Y48A6B.3, umps-1, klp-18, cogc-2, ZK418.5, Y17G7B.18, H14E04.2, dbt-1, syf-3, hrpu-2, cyn-10, cdc-48.1, C06A1.6, eif-3.C, vars-1, rom-4, fan-1, tag-281, tag-280, top-2, npp-3,
elb-1, Y41C4A.9, Y41C4A.11, daf-15, nssp-45, gcn-1, smr-1, C49A9.10, isy-1, pig-1, pdhk-2, sri-5, rsr-1, lrpr-1, wht-3, har-1, pqn-80, isw-1, dnsn-1, C24H12.4, taf-6.2, Y37E11AL.3, rde-2, pfd-6, F38A1.8,
H35B03.2, rif-1.1, F11E6.10, phb-2, mrps-16, ilcr-2, lep-2, E01B7.2, C06H5.8, eas-1, phm-2, C03H5.5, C03H5.3, rft-2, sas-4, F10E9.11, F10E9.10, mrpl-47, Y53F4B.9, Y53F4B.11, sec-12, K02B12.2, Y59C2A.2, C33C12.10, spas-1,
prx-19, sna-2, T13F2.6, kle-2, C29E4.12, slr-2, Y59A8B.12, ZK829.7, mrpl-55, sti-1, pptr-2, rsp-4, ndx-6, haf-3, F57A10.2, gcn-2, Y81G3A.1, vig-1, W04B5.5, W04B5.3, stip-1, C07E3.9, fbxa-90, efl-1, W02H5.2,
W02H5.19, W02H5.11, Y53C12A.6, W09C5.12, ppfr-2, D2092.10, F48A11.4, Y66D12A.10, orc-5, cyb-1, wrt-5, pcn-1, cox-5A, pfd-5, exos-9, utp-20, pqn-21, cye-1, efr-3, F40E3.3, F36D3.1, unc-61, ndc-80, col-2, dnj-9,
smg-8, misc-1, B0432.10, hpr-17, F32A11.1, F13H8.2, F56A8.3, exos-2, T07F10.3, trm-2A, pole-1, let-630, hcp-6, gex-3, fmo-5, cav-2, micu-3, F13A7.14, Y53C12A.3, mcm-2, eef-1G, ctf-4, ufd-3, C05C10.5, rcat-1,
hcp-1, hrpa-1, nra-2, lin-53, rnr-1, nol-6, Y51H7C.3, F01F1.3, F01F1.15, F01F1.11, slc-36.4, wdr-46, dot-1.1, slc-25A32, gei-14, rps-15A, polh-1, F53A3.7, exos-1, tba-2, C47B2.2, supr-1, dnj-28, plp-1, F45E4.6,
Y41E3.1, srr-10, clic-1, npp-23, sut-6, B0511.19, mrpl-28, cdt-1, srpa-68, srh-16, rsl-24D1, rme-8, let-391, mcm-7, hpo-18, figl-1, ubc-7, btb-4, bath-5, F59H6.14, C45G9.2, C45G9.11, Y71H2AM.3, mrt-2, mys-1,
VC5.2, Y73B3A.4, nefr-1, sep-1, dhhc-4, ZK757.1, rpl-22, ify-1, nbet-1, Y59E9AL.36, pola-1, Y47D3A.1, spot-1, B0361.11, lsm-5, tost-1, arx-6, wdr-12, mff-2, ldp-1, F28C1.1, C54D10.10, lin-36, aspm-1, lipt-1,
E03H4.8, szy-20, C18E9.5, vha-16, citk-1, zip-4, nol-58, T26C5.3, ppm-1.D, Y54F10BM.13, plk-1, unc-45, rpl-3, pph-4.2, mcm-4, Y39G10AR.32, metr-1, Y75B8A.7, mppb-1, fem-3, mif-3, F13G3.10, mesp-1, acdh-13, eef-2,
clsp-1, rps-19, hsr-9, prcc-1, C39E9.12, cwc-15, set-18, spcs-3, K12H4.5, K12H4.3, Y94H6A.3, aipl-1, rmif-2, Y104H12D.2, romo-1, penr-1, usp28, K12H4.6, rpn-11, K07D4.2, wshc-4, teg-1, mcm-10, enee-1, hat-1,
M03C11.3, K02F3.2, ima-2, mafr-1, F53H1.4, ddx-46, madf-8, gsr-1, sup-35, Y48A6C.4, zwl-1, F22E5.9, F22E5.21, rnf-1, ints-1, gtbp-1, glt-3, K08F4.3, lem-4, Y55F3BR.11, rps-20, ekl-4, strm-1, cic-1, rfc-1,
pmp-3, sas-5, piit-1, vps-28, lam-1, W03F8.4, F02E9.3, F02E9.1, iff-1, mig-5, cct-1, mtm-9, acl-2, snrp-3, cdc-73, ric-19, pmlr-1, C32E8.4, cct-8, Y55F3AR.2, div-1, cor-1, imb-3, set-16, drr-2,
sld-2, larp-5, knl-1, C02F5.2, C02F5.10, thoc-5, ubc-18, R01H2.8, eif-3.B, lpd-3, spg-7, fbxl-2, pfs-2, agl-1, san-1, ZC328.5, F26G1.1, tim-1, Y75B8A.23, mog-4, rpl-37A, bop-1, F53F1.3, pir-2, F19B10.1,
ahcy-1, vps-51, lin-35, clpp-1, nep-26, mdt-22, mdh-2, F20H11.4, dhs-1, unc-59, W09C5.1, npp-12, T23H2.3, atm-1, F56C11.3, rps-28, Y41D4B.4, C07H6.9, sap-140, cgh-1, C30F12.2, smo-1, K12C11.7, T10B5.3, sop-3,
H05C05.2, Y32H12A.8, W03A5.2, C13B4.1, F36A2.7, Y45G12C.16, C13B7.6, F40F8.11, acy-1, simr-1, C06A5.3, F57C9.4, spn-4, spe-39, F54D10.5, ruvb-2, T22D1.18, T26E3.5, vps-39, Y87G2A.18, Y87G2A.1, fbxc-23, csc-1, Y105E8A.14, prp-19,
emb-1, K10D2.5, fce-2, F48F5.8, zhit-1, coh-3, bmk-1, rpb-8, rars-1, dph-2, C09G5.7, rpt-1, patr-1, npp-5, dna-2, cyn-1, cest-5.1, C01B10.9, rpb-11, W01G7.4, F07A11.4, orc-3, acl-6, F08F3.8, rha-2,
usip-1, srd-4, tipn-1, smc-5, mcm-3, nssp-71, gbas-1, wapl-1, htz-1, sars-2, W03B1.9, mcd-1, emb-5, cpsf-1, iff-2, F54C9.14, rpl-15, K11H12.8, K11H12.1, tin-13, DY3.8, ndua-5, sws-1, kbp-1, cra-1,
K04C2.8, mrps-35, suds-3, rmh-2, crn-1, rcq-5, his-69, ppm-1.A, skih-2, F01G4.4, tag-77, mes-6, cks-1, C09G4.4, pri-2, W02D9.2, smc-4, F35G12.7, kup-1, pold-1, snr-6, Y49E10.16, trpp-10, cmtr-1, Y39G8B.2,
Y71G12A.4, Y105C5A.1, cku-80, R07E5.7, rec-1, pif-1, marb-1, F35G2.3, rps-23, dpm-3, mog-3, cls-3, cpi-2, sod-1, elo-1, ttb-1, rpl-5, col-38, sas-6, Y45F10D.7, sec-24.1, rpl-18A, cyc-2.1, Y17G9B.5, F23C8.8,
algn-10, mrpl-44, mccc-2, attf-2, F09G2.2, scc-1, rpn-5, thum-1, mel-32, dpl-1, sluh-7, hel-1, C26D10.4, rfc-4, eef-1A.1, metl-17, F32A7.8, spin-4, rsp-3, kin-19, gmn-1, Y75B8A.19, Y75B8A.18, lem-3, K07A1.17,
T25G3.3, spd-1, Y34D9A.3, orc-1, dhs-11, cdl-1, vps-33.1, sdz-1, F44E2.9, F44E2.8, hex-3, fbxb-85, tmie-1, cnk-1, hira-1, zyg-1, sam-4, ddl-1, F59E12.17, D2005.4, D2005.3, let-754, C29E4.15, rsp-6, C33H5.13,
nsph-1.2, sys-1, knl-2, rcor-1, cyn-3, W04A8.2, W04A8.1, K07B1.7, nasp-2, abhd-11.2, snf-6, C50B6.3, mtg-1, mfsd-13.1, imb-1, rgr-1, gpr-2, gpap-1, scpr-1, C37A5.7, spdl-1, snpc-1.1, pcmd-1, dhhc-7, coa-3,
F35D11.4, abcf-2, T27E9.2, fcd-2, cmt-1, allo-1, btf-1, mek-5, C37A2.8, rga-4, rps-16, mut-15, fib-1, lsy-2, mai-2, rpl-12, air-2, B0207.6, F33H2.8, F33H2.3, zig-11, rps-3A, ifet-1, pbs-1, K08D12.3,
Y32B12B.2, Y32B12B.1, nurf-1, slmp-1, lin-54, nth-1, mcm-5, klp-13, prp-8, bath-42, R05H5.3, Y65A5A.2, C34C12.8, R102.11, Y54G11A.2, rsa-2, F53F8.6, F53F8.5, pqbp-1.1, lin-9, F48E8.8, F16B12.6, ptpn-22, Y62F5A.12, wrm-1,
tkt-1, lipl-7, rpb-12, daf-10, aly-2, K03H1.7, spig-16, hcp-2, atl-1, F22G12.4, dock-11, cct-6, alh-9, rbm-28, set-17, T21B10.4, kbp-3, set-2, pabp-2, marc-3, vps-72, C17E4.11, pqn-51, K11D12.14, mec-6,
rab-5, nmat-2, gap-3, nprt-1, hsp-60, Y22D7AL.10, clec-104, ciao-1, skpt-1, R04F11.5, R04F11.2, rpl-37.1, mdf-1, nduf-11, Y53G8AM.8, snpc-3.4, Y73B6BL.29, ciao-2B, lin-61, bub-1, rpl-41.2, rpl-41.1, cdgs-1, Y25C1A.8, exo-1,
tiar-1, lelo-4, C18A3.10, rpb-6, dohh-1, lin-7, Y54G11A.17, elof-1, brc-1, tmem-138, pch-2, lpd-6, dscc-1, Y54G11A.9, wdr-60, mix-1, R06F6.12, C27F2.7, C27F2.10, chk-1, ari-1.4, act-2, act-1, thk-1, rad-51,
sel-9, W02D7.6, rps-5, tyms-1, acs-19, idh-1, sqv-6, Y50D4C.6, C24F3.2, grif-1, tsfm-1, capg-2, his-41, B0511.11, plrg-1, app-1, melo-2, wdr-5.3, mre-11, dog-1, F33H2.2, snr-3, rsp-5, vps-4, cash-1,
col-72, pas-5, spsb-1, eef-1B.2, cyk-7, fzy-1, F28F8.9, F12A10.8, B0546.4, chaf-2, Y71G12B.30, icp-1, Y39G10AR.9, rpl-6, R02F2.7, R02F2.4, slc-36.1, klp-19, sly-1, sip-1, Y46E12BL.2, swsn-3, F21D5.7, F21D5.6, pdr-1,
mdt-29, cyk-4, gldr-2, F26G1.15, par-5, M117.3, spe-47, pid-3, VW02B12L.2, nrde-2, atad-3, mrrf-1, panl-2, F31E3.12, mdf-2, nduv-3, atx-3, C09E9.1, dnj-11, F38A5.2, rpl-28, mrpl-49, nstp-5, polq-1, him-10,
zfyv-19, ska-1, Y106G6H.16, F53H4.6, eel-1, spd-5, npp-6, pygl-1, Y57A10A.14, Y57A10A.13, mcm-6, R10E11.9, cogc-6, air-1, rsa-1, clec-87, men-1, hrpu-1, chmp-7, daao-1, Y69A2AR.28, mrpl-45, Y119D3B.12, ttr-20, ama-1,
zen-4, mcrs-1, atp-1, mrpl-58, C47G2.3, pri-1, F58A4.6, pqn-59, cox-6B, nduc-2, Y71H2AM.20, syf-2, K04G7.1, psf-1, dtmk-1, R53.4, usp-39, nep-18, cpn-3, sup-46, mak-2, polk-1, gpr-1, Y55F3BR.6, tbb-1,
rib-2, K08F11.1, nduf-2.2, dlc-1, pole-3, hsp-90, C47E8.4, C47E8.11, dsh-2, rpa-2, npp-8, Y48C3A.20, nfi-1, rae-1, cup-14, ran-1, dkc-1, ani-1, thoc-3, spd-2, F32H2.10, nemp-1, magu-1, F19B6.1, lig-1,
C29A12.1, cdt-2, T01C3.2, tram-1, snt-2, rps-29, hut-1, K08F9.4, K08F9.1, gnrr-1, cct-5, atf-7, F25F2.1, hrpf-2, bli-6, puf-9, atat-2, gmps-1, cap-2, agt-2, F09E5.3, tcab-1, apg-1, haf-6, ceh-92,
Y66D12A.6, smgl-2, Y37E11AM.2, pop-1, dao-5, spop-1, F52A8.1, fncm-1, spcs-2, mrg-1, trr-1, C47D12.2, C04A11.2, rde-3, K04F10.3, pisy-1, fust-1, icd-2, hpo-8, T15B7.15, aars-2, ZK643.5, ZK643.2, hmg-1.2, fbxb-98,
tfg-1, tdpt-1, ect-2, bag-1, mrps-7, Y57G11C.3, C16C4.18, swsn-4, spo-11, pole-4, nsun-5, metl-2, rps-27, picd-1, txdc-9, popl-1, mrps-17, ife-3, B0348.10, C25A11.2, snr-2, W08E3.4, ceh-39, T26C11.9, W08F4.1,
pigm-1, B0491.6, nop-1, nono-1, F56D2.2, rde-4, cox-14, Y70G10A.4, mdt-8, mrpl-15, eif-3.H, C41D11.3, pro-3, Y39B6A.13, W03H9.2, arid-1, rpl-11.2, rps-4, Y43B11AR.3, nol-10, rpl-36A, nuo-1, nbs-1, C09H10.4, rtcb-1
